Organism: Drosophila melanogaster
Source: FlyBase phenotype annotations (phenotypic class, or the anatomical structure affected)

Genes whose perturbation gives this phenotype (3):
- Delta (delta): Delta<9P> PMID:7671798
- N (Notch): N<55e11> PMID:7671798
- mam (mastermind): mam<2> PMID:7671798

Phenotype: stomatogastric nervous system primordium
A(n) primordium that develops into some proventricular ganglion primordium and some frontal ganglion primordium and some hypocerebral/paraesophageal ganglion primordium. It develops from some stomatogastric nervous system anlage.
Identifier: FBbt:00005536
Parent terms: is a developing embryonic structure; is a primordium; is a anterior ectoderm derivative; part of early stomodeal invagination
